# adult olfactory receptor neuron Ir92a

Organism: Drosophila melanogaster
Source: Alliance of Genome Resources curated wild-type expression

Adult olfactory receptor neuron that expresses the Ionotropic receptor (Ir) 92a and the co-receptors Ir25a and Ir76b (Benton et al., 2025). Its axon innervates antennal lobe glomerulus VM1, bilaterally, fasciculating with the antennal lobe commissure (Silbering et al., 2011; Kaur et al., 2019). Its dendrite transduces signals from antennal coeloconic sensillum ac1 (Benton et al., 2009) and it responds to ammonia (Min et al., 2013). It develops from an Nba precursor (Benton et al., 2025). There are approximately 15 of these cells on each side (Grabe et al., 2016).

Genes expressed here (3):
- Ir76b (Ionotropic receptor 76b): (adult stage, in situ reporter) PMID:25412082
- rn (rotund): (adult stage, in situ reporter) PMID:24268416
- Ir92a (Ionotropic receptor 92a): (adult stage, in situ reporter) PMID:21940430

Identifier: FBbt:00110012
Synonyms: adult olfactory receptor neuron Ir76b/92a; ionotropic receptor neuron Ir92a; Ir92a ac1; ORN (VM1); ORN ac1B; ORN ac1X
Parent terms: is a antennal olfactory receptor neuron of coeloconic sensillum; is a bilateral antennal lobe receptor neuron
